Organism: Homo sapiens
Source: UniBind robust binding sites (part 2 of 8)
Method: ChIP-seq peaks with a well-placed motif match, within 1000 bases of a transcription start site; from most of the collection's experiments

Genes with a site, most supported first, continued:
CNPY3, ENSG00000287825, XPO5, POLH, MRPS18A, ENSG00000231881, CENPQ, MMUT, GCLC, FAM135A, FAM135A-AS1, IBTK, SNX14, ZNF292, LOC124901355, MIR2113HG, ENSG00000228506, RNU6-653P, ENSG00000286691, GTF3C6, TRAF3IP2, TSPYL4, HINT3, RNF146, EPB41L2,
AKAP7, ENSG00000220412, LTV1, SF3B5, STX11, STXBP5-AS1, GINM1, MTRF1L, AC073957.1, GPER1, MAD1L1, ENSG00000290835, CRPPA, AC002480.2, HNRNPA2B1, CBX3, SNX10, TRGV7, CDK13, MPLKIP, SUGCT, AC004854.2, HIP1, MAGI2-AS3, ENSG00000105793,
ENSG00000280440, CYP51A1, CYP51A1-AS1, PEX1, RBM48, SLC25A13, SMURF1, MEPCE, TSC22D4, TRIM56, AP1S1, PLOD3, ENSG00000290830, KMT2E, ENSG00000239569, NAMPT, HBP1, RBM28, RNU7-27P, CYREN, AC083862.3, ZNF398, RHEB, ENSG00000245281, DPYSL2,
ELP3, TTI2, SNORD13, DDHD2, AC084024.4, RPL7, PIP4P2, VIRMA, VIRMA-DT, NCALD, AZIN1, ENSG00000289653, ENSG00000253582, EIF3E, EBAG9, EBAG9UORF, DERL1, ZHX1, ATAD2, RNF139-DT, TRIB1, CASC11, ENSG00000289316, AK3, PLGRKT,
TZMP1, NUDT2, KIF24, LOC730098, AL162231.2, ENSG00000261215, DNAJB5, DNAJB5-DT, STOML2, CLTA, ZBTB5, UBQLN1, SLC31A2, CDC26, AKNA, ATP6V1G1, TLR4, ENSG00000285082, CDK5RAP2, GSN, TOR2A, SET, PTPA, PRRC2B, TTF1,
NALT1, MIR4674, TUBB4B, SAT1, SAT1-DT, LOC127933115, MAOB, UBA1, CDK16, SMC1A, RIBC1, OPHN1, ENSG00000276784, MORF4L2, ENSG00000231154, TSC22D3, IL13RA1, NKRF, ENSG00000289864, CUL4B, ARHGEF6, VMA21, AF274853.1, RPL10, AC245140.2,
G6PD, ENSG00000225880, LINC01128, ENSG00000230021, AL031848.2, H6PD, MFN2, AL096840.2, FBXO42, ENSG00000285853, UBR4, EMC1-AS1, EIF4G3, ECE1, LYPLA2, SRRM1, ENSG00000290006, FAM76A, AL020997.5, RPA2, RCC1, AL357500.1, COL16A1, PTP4A2, LOC128031832,
EIF3I, TMEM234, AL109945.1, S100PBP, YARS1, ZMYM6, ENSG00000271741, STK40, MIR6732, ZNF684, ZNF691, ZNF691-DT, BTBD19, RNU5E-6P, MMACHC, CCDC163, LRRC41, UQCRH, LINC00853, ENSG00000225506, STIL, ENSG00000225671, OSBPL9, KTI12, AL445685.1,
ENSG00000285839, ORC1, PRPF38A, AL353681.1, OMA1, AL035411.3, LOC101926907, USP1, ITGB3BP, EFCAB7, JAK1, ENSG00000288804, LEPR, LEPROT, GADD45A, GNG12-AS1, ACADM, LOC105378831, DIPK1A, MIR760, AL049796.1, SLC44A3-AS1, CNN3, PALMD, AGL,
SORT1, GSTM2, CSF1, WDR77, ATP5PB, MOV10, LRIG2, LRIG2-DT, AL136376.1, AL390066.1, RNVU1-2A, RNVU1-27, SF3B4, CIART, TARS2, MCL1, LOC107985203, ENSA, LOC112268239, AL391069.3, S100A10, FLG-AS1, CHTOP, NPR1, SLC39A1,
TPM3, UBAP2L, LTAP1, UBE2Q1, TRIM46, HCN3, GON4L, MIR9-1HG, NES, KIRREL1, TOMM40L, UAP1, NUF2, RGS5, LOC127814295, POU2F1, ENSG00000272205, AL031275.1, PRRC2C, METTL13, ENSG00000289432, TOR1AIP1, AL353708.3, CEP350, AL353708.1,
RGL1, NIBAN1, PRG4, ENSG00000228288, AC098934.4, LINC01353, BTG2, BTG2-DT, RAB29, CD34, RCOR3, ANGEL2, KCTD3, BPNT1, DUSP10, DISP1, NUP133, ENSG00000223635, AGT, LINC01132, RBM34, ENSG00000289114, ARID4B, GGPS1, TBCE,
B3GALNT2, ADSS2, COX20, MIR3124, GDI2, AL596094.1, ECHDC3, CDC123, NUDT5, RSU1, LOC105376435, THNSL1, ZNF438, AL359546.1, ENSG00000289412, ITGB1, AL392046.1, ZNF25, ZNF25-DT, ZNF37A, ENSG00000283930, ZNF22-AS1, ZNF22, CSTF2T, NRBF2,
CTNNA3, HNRNPH3, SRGN, SAR1A, DDIT4-AS1, MRPS16, ENSG00000227540, BMS1P4-AGAP5, GLUD1P3, BMS1P4, ENSG00000290737, KAT6B, ZCCHC24, GHITM, CH25H, HHEX, ARHGAP19, ARHGAP19-SLIT1, SLC25A28, ENSG00000260475, ERLIN1, POLL, DPCD, CUEDC2, SFR1,
GSTO2, ITPRIP, SMNDC1, SMC3, ACSL5, PRDX3, SEC23IP, WDR11, WDR11-DT, EDRF1, AL158835.2, RPLP2, KCNQ1-AS1, SLC67A1, ZNF195, PGAP2, MRPL17, USP47, C11orf58, ARL14EP, ARL14EP-DT, C11orf91, AL133330.1, SLC39A13, SLC43A1,
ENSG00000254732, ENSG00000255073, FAM111A, OR4D9, MS4A7, FADS2, LINC02733, INCENP, AP002793.1, GANAB, SNORA57, CSKMT, ENSG00000255432, C11orf98, NXF1, STX5-DT, TEX54, SNHG1, SNORD25, SNORD26, BAD, GPR137, MEN1, ZNHIT2, AP003068.3,
ENSG00000279243, PCNX3, B4GAT1, BBS1, RBM14, RBM14-RBM4, RBM4B, AIP, FCHSD2, PGM2L1, AP001085.1, MIR548AL, RPS3, UVRAG, ENSG00000255507, THRSP, NDUFC2, NDUFC2-KCTD14, ME3, CTSC, LOC101929174, SESN3, BIRC3, NPAT, ATM,
SIK2, APOA5, TAGLN, AP000757.2, DDX6, AP004609.3, HMBS, DPAGT1, ENSG00000289124, HSPA8, ENSG00000255045, TMEM218, ENSG00000289631, LINC02098, WNK1, RAD52, TNFRSF1A, NCAPD2, MRPL51, USP5, C1R, ENSG00000214826, GABARAPL1, SMIM10L1, AC134349.1,
EMP1, ENSG00000290040, AC007655.1, STRAP, MGST1, ITPR2, IPO8, AC012673.1, HDAC7, KANSL2, ENSG00000258017, KRT8, MYG1, SP1, HOXC5, TMT1B, ORMDL2, SARNP, DNAJC14, TMEM198B, PYM1, IKZF4, AC034102.8, RPS26, AC034102.3,
ATP5F1B, AC026120.3, GLI1, EEF1AKMT3, TSFM, GIHCG, SRGAP1, KICS2, ENSG00000243024, TBC1D30, ENSG00000288591, CNOT2, PRANCR, BBS10, PPP1R12A, PPP1R12A-AS1, MIR7844, VEZT, FGD6, PGAM1P5, CFAP54, ACTR6, SCYL2, DEPDC4, WASHC3,
GLT8D2, TXNRD1, ALDH1L2, POLR3B, ARPC3, GPN3, FAM216A, VPS29, RAD9B, ENSG00000278993, ATXN2, ATXN2-AS, NAA25, MED13L, RFC5, SIRT4, ZCCHC8, AC127002.2, RSRC2, KNTC1, HIP1R, MPHOSPH9, MTRFR, TMED2, ENSG00000247373,
UBC, MIR5188, SPATA13, AL159978.1, ENSG00000289302, ENSG00000237879, ENSG00000236094, N4BP2L1, PDS5B, SPART-AS1, SPART, ALG5, WBP4, MTRF1, AKAP11, TPT1, ENSG00000170919, ESD, MED4, TRIM13, MIR3613, RNASEH2B, INTS6, INTS6-AS1, DIS3,
PIBF1, ENSG00000289878, TM9SF2, COL4A2-AS1, TTC5, AL356019.1, ENSG00000238344, OSGEP, APEX1, PNP, ANG, SUPT16H, LOC107984643, PRMT5, PRMT5-DT, NRL, DCAF11, RNF31, PSME2, ENSG00000259529, GMPR2, NEDD8, NEDD8-MDP1, DHRS1, NOP9,
NFATC4, KHNYN, STRN3, DTD2, ENSG00000203546, ENSG00000240463, PPP2R3C, PRORP, ENSG00000258790, DORIP1, ENSG00000258633, RPL36AL, MGAT2, RN7SL3, SAV1, ENSG00000289866, GNPNAT1, GNPNAT1-DT, AL365295.1, CGRRF1, MAPK1IP1L, TRMT5, SLC38A6, PRKCH-AS2, SNAPC1,
ESR2, HSPA2-AS1, CHURC1-FNTB, CHURC1, EIF2S1, ZFYVE1, PSEN1, ENSG00000133961, MIDEAS, ZC2HC1C, ALKBH1, SLIRP, SNW1, SLIRP-OT1, TSHR, PSMC1, ENSG00000275198, TTC7B-AS2, RPS6KA5, TRIP11, ENSG00000259059, PPP2R5C, ENSG00000259088, UBE3A, NOP10,
NUTM1, AQR, ZNF770, BMF, CHST14, ENSG00000251161, TTBK2, GOLM2, ENSG00000289277, CTDSPL2, SPG11, AC051619.7, AFG2B, CEP152, ENSG00000259700, SECISBP2L, GABPB1, TLN2-AS2, AC069368.2, CLPX, RAB11A, ZWILCH, RPL4, LINC01169, ENSG00000245750,
LRRC49, MYO9A, ENSG00000260173, ARIH1, ENSG00000275527, MPI, SNUPN, IMP3, AC105020.6, CSPG4, ENSG00000278991, IL16, EFL1, SAXO2, SNHG21, AC105339.6, AC024270.3, UBE2Q2P1, LINC00933, ENSG00000291159, TICRR, ENSG00000272888, ENSG00000288872, MEF2A, LINC02348,
WDR24, UNKL, ZNF598, IFT38, GSPT1, NTAN1, CEP20, VPS35L, GPRC5B, METTL9, VWA3A, LOC105371129, NFATC2IP, ENSG00000205534, HIRIP3, INO80E, MAPK3, TBC1D10B, SEPHS2, ITGAL, DNAJA2, DNAJA2-DT, ZNF423, SOD1P2, AKTIP,
IRX3, AC026461.3, KIFC3, CNOT1, MATCAP1, FBXL9P, TMEM208, NUTF2, AC020978.6, ENSG00000279621, AC020978.5, NQO1, NQO1-DT, DHX38, TXNL4B, MLKL, ENSG00000166848, ARLNC1, GCSH, ENSG00000260643, ENSG00000284512, ABR, MYO1C, RILP, MIR22,
WDR81, MIR22HG, SERPINF1, METTL16, AC005696.1, ZZEF1, CYB5D2, ARRB2, SPAG7, AC004771.4, ZNF232-AS1, C1QBP, NLRP1, ENSG00000215067, RNASEK, ASGR1, PHF23, NLGN2, CHRNB1, FXR2, DNAH2, KDM6B, CHD3, AC027045.2, MED9,
PRPSAP2, RPS2P46, ALDH3A2, TNFAIP1, IFT20, TEFM, CCT6B, ZNF830, RFFL, AC022706.1, MIR4727, FBXO47, ENSG00000280177, CACNB1, ENSG00000265460, FBXL20, CDK12, ORMDL3, ENSG00000287644, ENSG00000279775, EIF1, STAT3, NAGLU, ENSG00000266929, HSD17B1-AS1,
PSMC3IP, AC067852.5, BECN1, MIR6781, AARSD1, ENSG00000288877, GJC1, PLEKHM1, ENSG00000262879, AC068234.3, EFCAB13, ENSG00000263293, SNX11, FAM117A, KAT7, AC002401.3, TMEM100, AKAP1-DT, SRSF1, ENSG00000266086, LOC124904154, ENSG00000280852, SMARCD2, SNORD104, SNHG25,
ATP5PD, KCTD2, SLC25A19, ACOX1, TEN1, TEN1-CDK3, MFSD11, SRSF2, TIMP2, SLC38A10, ENSG00000185168, ACTG1, NPLOC4, CLUL1, MYL12A, EPB41L3, AC015967.1, ZNF24, ATP5F1A, RNA5SP456, NEDD4L, VPS4B, SERPINB2, AC005909.2, AC079070.1,
PTGR3, POLRMT, PTBP1, CFD, ABCA7, PWWP3A, RPS15, ATP8B3, REXO1, NFIC, MFSD12, AC005786.2, SH3GL1, CHAF1A, PLIN4, HSD11B1L, MICOS13, ALKBH7, ENSG00000214347, C3, MCOLN1, AC010336.2, ICAM3, RAB3D, CCDC159,
TMEM205, ZNF653, ENSG00000267477, ZNF491, AC008543.5, ZNF69, ZNF791, ZNF490, AC018761.2, NFIX, TRMT1, PRKACA, OCEL1, BABAM1, ENSG00000269307, HMGB3P29, ARRDC2, MPV17L2, RAB3A, AC005759.1, PDE4C, COPE, DDX49, SLC25A42, ZNF682,
ENSG00000289378, HPN, FXYD5, NFKBID, POLR2I, ENSG00000279504, ZNF345, ENSG00000291239, ZNF585A, ZNF383, HNRNPL, PLEKHG2, DYRK1B, SERTAD3, SERTAD3-AS1, BLVRB, SPTBN4, COQ8B, EGLN2, B9D2, ZNF224, ZNF227, ZNF112, APOC1P1, PPP1R13L,
SYMPK, MYPOP, CCDC61, DACT3, PRKD2, MIR3190, MIR3191, DHX34, ENSG00000288827, KPTN, ENSG00000268061, SYNGR4, AC022154.1, DBP, PPP1R15A, FCGRT, SCAF1, TBC1D17, AKT1S1, IL4I1, ZNF175, ENSG00000289967, ZNF350, ZNF614, ZNF813,
MYADM, NDUFA3, OSCAR, PRPF31, TFPT, SSC5D, ZNF865, ZNF787, ZNF460, ZNF460-AS1, ZNF417, ENSG00000269476, ERVK3-1, ZSCAN22, LOC105372480, RPS5, MIR4754, ENSG00000267858, ENSG00000236790, LPIN1, AC012456.2, MIR3125, SMC6, GEN1, RDH14,
RNA5SP86, APOB, LOC100505774, TTC27, NDUFAF7, CEBPZ, ATL2, DHX57, MORN2, COX7A2L, DYNC2LI1, PPM1B, ENSG00000273106, ENSG00000285542, PREPL, CAMKMT, SRBD1, CRIPT, PIGF, TTC7A, CHAC2, ENSG00000289065, PPP4R3B-DT, PPP4R3B, SANBR,
PPP3R1, C2orf42, NAGK, AC007881.3, AC073046.1, INO80B, INO80B-WBP1, MRPL53, SUCLG1, ENSG00000289076, MAT2A, PARTICL, ENSG00000232504, ZNF514, ZNF2, ENSG00000289685, ANKRD36, RPS6P3, IL18R1, ENSG00000230690, GCC2, BUB1, LOC105373554, ZC3H6, RGPD8,
POLR1B, DDX18, SCTR-AS1, UGGT1, ENSG00000289982, PLEKHB2, YBX1P7, DARS1, DARS1-AS1, LINC01931, LOC105373682, GCA, GORASP2, DCAF17, METTL8, SP3, ATP5MC3, RBM45, CHROMR, ZNF385B, NEMP2, NEMP2-DT, SATB2, C2orf69, LOC101927687,
NDUFB3, HYCC2, STRADB, SUMO1, NOP58, ENSG00000227946, FASTKD2, MDH1B, CREB1, FZD5, IDH1-AS1, PIKFYVE, KANSL1L, AC006994.2, ENSG00000233143, TNS1, SLC11A1, BCS1L, ZNF142, NHEJ1, AC068946.3, STK11IP, DGKD, USP40, SCLY,
ANKMY1, DUSP28, SNRPB, AP5S1, PANK2, ENSG00000229539, SMOX, AL118505.1, TMX4, ENSG00000229766, RPS19P1, XRN2, ASXL1, GDF5, RAB5IF, NDRG3, RBL1, AL136172.1, SNHG17, PLCG1-AS1, YWHAB, AL008725.1, SYS1, TNNC2, SNX21,
ZSWIM1, CTSA, NEURL2, ZNF335, ELMO2, ARFGEF2, CSE1L, CSE1L-DT, DDX27, CASS4, RTF2, AL109806.2, ENSG00000124097, STX16-NPEPL1, PRELID3B, AL160410.1, PPP1R3D, FAM217B, AL357033.3, PTK6, HSPA13, ASMER1, AF127577.3, ADAMTS5, LINC01697,
LTN1, CFAP298, CFAP298-TCP10L, LINC00160, SETD4, ENSG00000236677, MX2, ENSG00000227702, TRAPPC10, ENSG00000288885, ENSG00000289224, PPM1F, IGLVV-66, MIAT, ENSG00000226912, THOC5, SELENOM, SFI1, PISD, MB, ENSG00000235237, ENSG00000261202, C22orf46P, NAGA, Z99716.2,
SMC1B, RIBC2, ENSG00000197182, GTSE1, GTSE1-DT, TRMU, MOV10L1, HDAC10, PPP6R2, CPT1B, SETMAR, THUMPD3, AC026191.1, FANCD2, ENSG00000291078, Metazoa_SRP, CHCHD4, ENSG00000228242, ENSG00000290044, GALNT15, DPH3, OXNAD1, RAB5A, EFHB, SGO1,
ENSG00000231304, ENSG00000272282, UBP1, PDCD6IP, PDCD6IP-DT, EIF1B, ENTPD3-AS1, ENSG00000223797, SS18L2, CLEC3B, ENSG00000232455, LZTFL1, SCAP, SMARCC1, SHISA5, LAMB2, C3orf62, RHOA, TCTA, ENSG00000290318, DAG1, AC096920.1, POC1A, ENSG00000272146, SLMAP,
TMF1, ZNF654, NSUN3, DHFR2, TBC1D23, AC129803.1, NIT2, ATP6V1A, AC026341.1, ENSG00000288896, B4GALT4, RABL3, GTF2E1, ENSG00000244286, DAGARR, ALG1L1P, ALDH1L1, ALDH1L1-AS2, EFCAB12, PIK3R4, ENSG00000214289, PCCB, PLSCR4, TM4SF1, TM4SF1-AS1,
RNF13, SSR3, PPM1L, TTC14, TTC14-DT, SOX2-OT, POLR2H, ENSG00000288576, MAP3K13, DNAJB11, TBCCD1, TPRG1, ENSG00000234076, ENSG00000233058, SPON2, SH3BP2, GRPEL1, ENSG00000245468, SH3TC1, RBPJ, KLHL5, ATP10D, ENSG00000286294, FRYL, SRD5A3,
RPS6P5, UBA6, UBA6-DT, PARM1, ENSG00000289379, SMARCAD1, SMARCAD1-DT, RAP1GDS1, ENSG00000214559, AC019131.1, ENSG00000245322, PPP3CA, PPP3CA-DT, SLC39A8, ENSG00000248161, SLC9B1, BDH2, CENPE, CXXC4, OSTC, ALPK1, SEC24D, ARLN, MFSD8, ABHD18,
RAB33B, RAB33B-AS1, USP38, GAB1, C4orf51, HMGB2, TLR3, AC107050.1, ENSG00000288549, ICE1, ICE1-DT, ATPSCKMT, NUP155, C6, ENSG00000251131, ANKRD55-AS1, ENSG00000225940, ENSG00000289152, PLK2, KIF2A, ENSG00000288643, IPO11, ENSG00000249057, MAST4, FCHO2,
ENSG00000272081, ZBED3, TBCA, AP3B1, LHFPL2, ARSB, AC123595.1, AC123595.2, PAM, ENSG00000272523, ENSG00000289260, NREP, ENSG00000224032, SNORA13, LOC105379130, TMED7, TMED7-TICAM2, ENSG00000249494, DMXL1, UBE2B, ENSG00000273345, PKD2L2, ENSG00000250159, ENSG00000120709, ETF1,
ENSG00000289155, HSPA9, ENSG00000280987, SNHG4, PAIP2, UBE2D2, PURA, AC008438.2, ZMAT2, DIAPH1-AS1, RNF14, TCERG1, MIR145, CD74, ENSG00000253852, LARP1, FAXDC2, HAVCR2, AC091979.2, FBXW11, ENSG00000288799, ENSG00000253445, ENSG00000289170, CREBRF, ZNF346,
GRK6, DDX41, FAM193B, ENSG00000272459, TRIM41, SNORD95, ENSG00000248275, GMDS-DT, SERPINB6, RIPK1, ENSG00000272277, PSMG4, ECI2, BLOC1S5, BLOC1S5-TXNDC5, NEDD9, RANBP9, JARID2, ENSG00000232947, RNU6-1114P, TDP2, ACOT13, ENSG00000219682, H4C1, ENSG00000234816,
H2BC3, H4C3, H2BC5, H4C4, HCG11, H2BC11, H4C9, LINC01623, ENSG00000224157, HLA-E, MDC1, IER3, VARS2, ENSG00000288587, NFKBIL1, ATP6V1G2, ATP6V1G2-DDX39B, ENSG00000263020, RNF5, VPS52, RPS18, PFDN6, WDR46, MIR6834, RPS10,
RPS10-NUDT3, DINOL, GLO1, BYSL, MED20, ENSG00000288721, ATP6V0CP3, PEX39, CUL7, ABCC10, TMEM63B, MRPL14, CDC5L, TNFRSF21, RNU6-464P, SLC17A5, TMEM30A-DT, CEP162, SYNCRIP, MANEA, MANEA-DT, MMS22L, PRDM1, AMD1, TUBE1,
FAM229B, LAMA4, RWDD1, ENSG00000289304, PKIB, ENSG00000285691, LAMA2, L3MBTL3, MED23, HBS1L, LOC124901405, CCDC28A, CCDC28A-AS1, WTAP, IGF2R, AGPAT4, ENSG00000280057, FRMD1, GPR146, GNA12, AC072054.1, AIMP2, PMS2, ZNF12, C1GALT1,
AC004160.1, AGMO, ANKMY2, BZW2, NUP42, HOTAIRM1, ENSG00000276771, HIBADH, TAX1BP1, TAX1BP1-AS1, FKBP14, LSM5, TRGJP2, AC006033.2, TMED4, AC004938.2, PPIA, SNHG15, CCM2, UPP1, SEC61G, SEC61G-DT, VOPP1, SUMF2, CHCHD2,
CRCP, ENSG00000290090, RABGEF1P1, KCTD7, ENSG00000284461, LOC100996437, SBDSP1, POM121, ENSG00000225969, ENSG00000287815, ENSG00000242073, POM121C, POR, MIR4651, STYXL1, MDH2, YWHAG, LINC03009, PHTF2, TMEM60, COL1A2, ZNF394, ZNF3, TAF6, CNPY4,
GNB2, POP7, SLC12A9, SLC12A9-AS1, TRIP6, PMPCB, LAMB1, SMIM30, ENSG00000289630, AASS, ENSG00000234418, IMPDH1, LINC-PINT, MKLN1, SLC35B4, ENSG00000273297, BPGM, AGBL3, CNOT4, NUP205, CREB3L2, DENND2A, FAM131B-AS2, CUL1, ENSG00000289052,
CDK5, SLC4A2, XRCC2, DLC1, CSGALNACT1, INTS10, ENSG00000253125, AC025871.2, LOC105379350, SARAF, AC044849.1, GTF2E2, MAK16, SPIDR, LINC00968, BPNT2, SDCBP, C8orf44, CSPP1, COPS5, AC062004.1, DECR1, NDUFAF6, MTDH, AP002982.2,
RNF19A, YWHAZ, UTP23, HAS2, DNAAF11, ENSG00000225259, GPIHBP1, NAPRT, ENSG00000279605, GFUS, GPT, ENSG00000232104, SLC1A1, KDM4C, SAXO1, RRAGA, RPS6, TUSC1, CAAP1, IFT74-AS1, REXO6P, TOPORS, ENSG00000288684, NDUFB6, CHMP5,
BAG1, NFX1, UBE2R2, RPP25L, ATOSB, RUSC2, GNE, AL513165.1, SLC25A51, LOC100996643, PABIR1, FXN, ENSG00000285130, PTAR1, ENSG00000289159, RFK, QNG1, ISCA1, ENSG00000285907, NOL8, ZNF484, ERP44, INVS, RNF20, PGAP4,
AL359182.1, ABCA1, SNX30, PRPF4, RC3H2, PSMB7, ENSG00000234771, GOLGA2, SWI5, ENSG00000234705, ENDOG, MIGA2, CRAT, AL161785.2, ENSG00000204055, NUP214, MED27, GFI1B, DNLZ, STPG3-AS1, PNPLA7, TAB3, MED14, ENSG00000234636, RBM3,
AC115618.1, HDAC6, KDM5C, PFKFB1, APEX2, ENSG00000225925, IGBP1, NONO, OGT, PIN4, JPX, ENSG00000274430, COX7B, PGK1, SLC25A53, NCBP2L, PGRMC1, OCRL, SLC9A6, ISG15, MRPL20, FAAP20, AL590822.1, PANK4, THAP3,
DNAJC11, ENSG00000232912, ENO1, ENO1-AS1, MIR34AHG, LNCTAM34A, UBE4B, ENSG00000235084, ENSG00000237301, PLA2G2A, MUL1, DDOST, HP1BP3, LDLRAD2, HNRNPR, ZNF436, GRHL3, LINC02800, AL445648.1, CLIC4, UBXN11, ENSG00000289452, SLC9A1, MAP3K6, WASF2,
PPP1R8, ENSG00000286433, DNAJC8, SNHG3, TRNAU1AP, SNHG12, SNORA16A, YTHDF2, ENSG00000277916, ENSG00000232768, PUM1, EEF1A1P46, AL354919.2, KHDRBS1, TXLNA, AL031602.2, TRIM62, RNA5SP42, MNMIP1, OSCP1, SNIP1, MACF1, RLF, YBX1, ENSG00000285728,
DMAP1, RPS8, AL592166.1, SNORD55, PLK3, UROD, HECTD3, LINC01144, PIK3R3, EPS15-AS1, MRPL37, CYB5R5, NFIA, DNAI4, ENSG00000289394, SLC35D1, ANKRD13C, ANKRD13C-DT, SNORD45C, RNU7-8P, DNAJB4, AC103591.3, ZNHIT6, LMO4, PKN2-AS1,
KYAT3, RBMXL1, GBP3, ABCD3, EXTL2, AC104506.1, DPH5, DPH5-DT, PRPF38B, ENSG00000290126, GNAI3, ENSG00000290117, KCNA2, CHI3L2, RSBN1, AL137856.1, CD58, RNVU1-14, AC245014.3, RNVU1-6, ENSG00000233396, AC239799.2, ACP6, BOLA1, H2AC21,
APH1A, MRPS21, SETDB1, PRUNE1, SEMA6C, ENSG00000289288, LYSMD1, ENSG00000163156, SELENBP1, PSMB4, LCE3A, S100A14, ENSG00000271853, AL162258.2, DENND4B, CRTC2, DPM3, ASH1L, MSTO1, SSR2, PMF1, PMF1-BGLAP, TMEM79, SMG5, MRPL24,
DUSP23, ENSG00000290105, ATP1A2, DCAF8, COPA, NCSTN, KLHDC9, UFC1, PPOX, ENSG00000290115, ADAMTS4, PBX1, FIRRM, METTL18, SRP14P4, MIR199A2, ENSG00000230630, SUCO, DARS2, CENPL, RABGAP1L, RABGAP1L-DT, MRPS14, LINC01657, C1orf220,
ANGPTL1, ARPC5, EDEM3, RO60, NAV1, TIMM17A, ELF3, ADIPOR1, ENSG00000231547, ENSG00000288925, ATP2B4, ZC3H11A, ZBED6, MDM4, TMCC2, AC119673.1, RUMY1, SRGAP2, EIF2D, CD55, UTP25, HHAT, RNU5A-8P, NEK2-DT, ATF3,
PTPN14, EPRS1, XRCC6P3, MARK1, TAF1A, TAF1A-AS1, SRP9, PYCR2, ENSG00000255835, ZNF678, MRPL55, URB2, TAF5L, MAP10, ENSG00000289057, AL160408.2, SDCCAG8, CEP170, DESI2, ZNF670-ZNF695, ZNF670, ZNF669, SH3BP5L, ZNF672, AL139280.1,
LOC107984195, NET1, TASOR2, RBM17, SEPHS1, ENSG00000289585, FAM107B, SUV39H2, ENSG00000272853, DCLRE1C, STAM, STAM-DT, NSUN6, ARL5B, SKIDA1, AL358780.1, COMMD3, COMMD3-BMI1, ENKUR, MTPAP, ENSG00000237797, ZNF248, BMS1, HNRNPF, ENSG00000230555,
ZNF239, BMS1P1, RHOBTB1, AC022387.2, AL133551.1, PBLD, DDX50, PCBD1, DDIT4, MICU1, DNAJC9, DNAJC9-AS1, RNU6-883P, ZSWIM8, TMEM254, ENSG00000230091, PTEN, PANK1, ENSG00000214549, MARCHF5, MYOF, RBP4, AL139124.1, HELLS, TCTN3,
RRP12, ANKRD2, PYROXD2, CHUK, ENSG00000227492, SCD, ENSG00000231188, NDUFB8, ENSG00000255339, SFXN3, KCNIP2, ARMH3, NOLC1, NFKB2, ACTR1A, ADD3, PDCD4, ENSG00000203497, NHLRC2, DCLRE1A, FGFR2, BUB3, LINC02641, FAM53B-AS1, C10orf143,
PAOX, BET1L, PTDSS2, TOLLIP, FAM86GP, TRPC2, ENSG00000290651, OR52N2, TPP1, AC091564.6, ZNF214, NLRP14, DENND2B, PARVA, SAA1, RNA5SP334, FANCF, MIR8087, METTL15, ENSG00000254537, COMMD9, PRDM11, CSTPP1, DDB2, CELF1,
AP000781.1, MED19, TMX2, TMX2-CTNND1, ENSG00000254601, DTX4, AP000640.1, SLC15A3, PGA5, TMEM138, CYB561A3, SYT7, BSCL2, HNRNPUL2, HNRNPUL2-BSCL2, CCDC88B, ENSG00000289058, BATF2, SLC25A45, ZNRD2, ENSG00000260233, MRPL11, ZDHHC24, ACTN3, SYT12,
AP001885.2, CLCF1, ENSG00000256514, AP003419.3, PITPNM1, AP002336.1, ENSG00000291186, FAM86C1P, ENSG00000285693, P2RY6, ARHGEF17, RELT, RAB6A, AP002770.1, MRPL48, UCP2, KCNE3, NEU3, SNORD15A, AP001189.4, CLNS1A, ALG8, KCTD21-AS1, PRCP, DDIAS,
TMEM126A, ENSG00000250519, FAM76B, CEP57, CCDC82, JRKL, DYNC2H1, CUL5, AP003307.1, ACAT1, DDX10, LOC100132078, PPP2R1B, TMPRSS5, JAML, ATP5MG, AP001267.1, ENSG00000285827, SLC37A4, NLRX1, USP2-AS1, NECTIN1, ENSG00000254854, ZNF202, ENSG00000290080,
ROBO4, ENSG00000289398, ZBTB44-DT, ZBTB44, ENSG00000254842, NINJ2, FBXL14, AC005414.1, TIGAR, SCNN1A, TAPBPL, CD27-AS1, NOP2, CDCA3, ATN1, U47924.1, NECAP1, ENSG00000279865, CLEC6A, MFAP5, M6PR, OLR1, KLRK1-AS1, ETV6, GPR19,
GSG1, ENSG00000289766, RN7SKP134, AEBP2, C2CD5, ENSG00000250166, AC087239.1, ENSG00000289928, ENSG00000255968, ETFBKMT, FGD4, PRICKLE1, PUS7L, IRAK4, AC025031.4, CACNB3, RND1, ARF3, ENSG00000272822, KMT2D, TUBA1B, TUBA1A, MCRS1, DIP2B, SLC11A2,
ENSG00000257649, ENSG00000257808, CSAD, ZNF740, ENSG00000289154, CD63, CD63-AS1, MYL6B, RNF41, NABP2, COQ10A, CS, ENSG00000257303, SHMT2, AC137834.2, MBD6, METTL1, ENSG00000257921, ATP23, TBK1, AC135279.4, TMBIM4, ENSG00000228144, RAP1B, ENSG00000289173,
ENSG00000257818, CCT2, MIR3913-1, MIR3913-2, PTPRB, RAB21, LNCOG, METTL25, CCDC59, BTG1, ENSG00000245904, EEA1, SOCS2-AS1, CRADD, PLXNC1, ENSG00000257666, CDK17, ENSG00000257489, GOLGA2P5, PWP1, FICD, LINC01498, USP30, RNA5SP372, AC084876.1,
PPTC7, ENSG00000257767, RPL6, DRC10, TPCN1, AC079384.2, SUDS3, LOC124903031, PXN-AS1, CLIP1, PUS1, ENSG00000255992, ZNF605, ZNF268, ENSG00000273167, PARP4, CPAP, RNF6, AL138966.2, LNX2, PAN3, AL161893.1, UFM1, LINC00571, PROSER1,
NHLRC3, SUGT1P3, ENSG00000235285, ENSG00000230731, COG3, SUCLA2, LPAR6, DLEU2, DIAPH3, UCHL3, ENSG00000261553, SPRY2, RNU6-67P, STK24, ENSG00000224418, ENSG00000280734, TPP2, ERCC5, NAXD, NAXD-AS1, PARP2, AL355075.4, RPPH1, PIP4P1, ENSG00000259130,
ZNF219, HAUS4, MIR4707, SLC7A8, SLC22A17, CHMP4A, ENSG00000254692, CBLN3, NOVA1, NOVA1-DT, HECTD1, ENSG00000151327, GEMIN2, RPS29, RN7SL1, ATL1, PYGL, LINC00640, ENSG00000258537, PSMC6, AL352979.2, TMEM260, TIMM9, KIAA0586, PPP2R5E,
ENSG00000261242, AL161756.1, AKAP5, FNTB, ENSG00000242293, DCAF5, MIR7843, TGFB3, GPATCH2L, AC016526.4, LINC02288, AC007686.5, GSTZ1, DIO2, GTF2A1, GTF2A1-AS1, SYNE3, ENSG00000258404, LINC00239, HSP90AA1, ENSG00000259775, TRMT61A, ENSG00000260285, BAG5, SIVA1,
ENSG00000279495, FAN1, LINC02352, EMC7, PGBD4, LPCAT4, DPH6, DPH6-DT, MEIS2, ENSG00000259269, BUB1B, ENSG00000137843, KNSTRN, DNAJC17, ZFYVE19, OIP5-AS1, EHD4, VPS39, ENSG00000261002, UBR1, TP53BP1, FRMD5, ENSG00000259595, AC051619.6, LOC105370802,
SHC4, ENSG00000259467, TRPM7, LOC128092252, GLDN, RPS13P8, ARPP19, RAB27A, LINC03065, ENSG00000240163, ENSG00000259459, USP3, AC103691.2, DPP8, SLC24A1, INTS14, MAP2K1, SNORD16, SNORD18A, RNU6-1, FEM1B, ENSG00000260657, TLE3, THAP10, HEXA,
HEXA-AS1, ENSG00000260729, CD276, LOC124903523, UBL7, UBL7-DT, CLK3, AC100835.1, SIN3A, LOC101929408, SCAPER, LOC105370906, SKIC8, AC090607.5, IREB2, MORF4L1, CTSH, ENSG00000279719, ZFAND6, MESD, C15orf40, ENSG00000288850, ZSCAN2, ENSG00000176700, WDR73,
ZNF592, DET1, ENSG00000173867, RNU7-195P, FANCI, IDH2, IQGAP1, MIR3175, ENSG00000259702, LYSMD4, POLR3K, SNRNP25, MPG, FAM234A, UQCC4, NTHL1, TSC2, ECI1, ENSG00000279520, SRRM2, SRRM2-AS1, HCFC1R1, THOC6, AC108134.3, ZNF205,
ZNF213, ZNF213-AS1, LINC00921, ENSG00000290183, ZNF263, NAA60, DNAJA3, EEF2KMT, AC026458.2, ENSG00000140650, TMEM186, AC012178.1, ENSG00000261617, CPPED1, PDXDC1, NDE1, MARF1, MIR484, ENSG00000291073, RRN3P1, COG7, LOC124903667, LINC02175, KDM8, ENSG00000103472,
ENSG00000284671, ENSG00000238045, MVP, KCTD13, ENSG00000247735, TMEM219, ZNF48, ZNF747, ZNF747-DT, ENSG00000261459, ZNF688, AC002310.2, ZNF689, ENSG00000289491, ENSG00000280211, ZNF629, CTF1, HSD3B7, STX4, VKORC1, ENSG00000255439, SHCBP1, N4BP1, ENSG00000289119, AC007496.2,
CES5A, MT1X, ENSG00000259827, PSME3IP1, CMTM3, NOL3, ATP6V0D1, ATP6V0D1-DT, TSNAXIP1, RANBP10, THAP11, ENSG00000261884, WWP2, ENSG00000260537, ZNF23, ENSG00000247324, LINC01572, PSMD7, PSMD7-DT, AC099508.1, LDHD, CFDP1, AC009163.7, ENSG00000291051, ADAT1,
KARS1, MON1B, WWOX, MAF, CMC2, CENPN, ENSG00000286221, MLYCD, KLHL36, ENSG00000270313, ENSG00000260498, SNAI3, APRT, TRAPPC2L, ZNF778-DT, ANKRD11, RPL13, AC087392.5, AC144836.1, CRK, PITPNA-AS1, SMG6, MNT, ANKFY1, ENSG00000230201,
ZNF232, NUP88, RPAIN, EIF5A, SNORD118, SCO1, ADPRM, AC005703.2, SNORD49A, COPS3, TVP23B, ENSG00000289213, AC124066.1, MAPK7, DHRS7B, KSR1, SUPT6H, SDF2, TLCD1, AC010761.6, NUFIP2, SSH2, AC023389.1, LOC124900394, CRLF3,
AC138207.4, SLFN11, TAF15, AC015849.2, LOC101927369, PIGW, MYO19, GGNBP2, MLLT6, AC006449.2, CISD3, RPL19, AC005288.1, LRRC3C, AC090844.2, SMARCE1, AC073508.3, MLX, PTGES3L-AARSD1, RUNDC1, PTGES3L, IFI35, CD300LG, TMUB2, ASB16-AS1,
ATXN7L3, UBTF, HEXIM2-AS2, TBKBP1, OSBPL7, HOXB5, UBE2Z, ENSG00000248278, PHOSPHO1, AC006487.2, MRPL27, EME1, COIL, SCPEP1, ENSG00000264914, ENSG00000279069, SUPT4H1, APPBP2, ENSG00000259349, PPM1D, BCAS3, MED13, DCAF7, ENSG00000288894, TACO1,
MAP3K3, PSMC5, FTSJ3, ICAM2, SNORA50C, ENSG00000281311, TEX2, PECAM1, LINC02563, AMZ2, AC005332.1, WIPI1, ABCA6, CDC42EP4, KIF19, NUP85, RECQL5, SAP30BP, MRPL38, PRPSAP1, PRCD, LOC105274304, SEPTIN9, LINC01987, TK1,
AFMID, ENSG00000267737, SOCS3, SOCS3-DT, PGS1, CYTH1, LGALS3BP, TBC1D16, PDE6G, RAC3, THOC1, ENSG00000263884, NDC80, METTL4, AP005329.3, MYL12B, MYL12-AS1, RNMT, MIMS1, RPL34P32, AC011731.1, IMPACT, SLC39A6, ENSG00000288917, AC021517.2,
IER3IP1, ENSG00000267228, DYM, NARS1, ATP8B1-AS1, LMAN1, DSEL, DSEL-AS1, RTTN, LOC105372180, HSBP1L1, RBFA, TXNL4A, AC090360.1, CDC34, FSTL3, ELANE, TMEM259, SBNO2, ENSG00000267736, STK11, AC005329.2, C19orf25, TCF3, TLE5,
MRPL54, DAPK3, TMIGD2, UBXN6, DUS3L, FUT5, NDUFA11, VMAC, ENSG00000267314, ENSG00000267740, GTF2F1, MIR6790, KHSRP, ENSG00000167774, RPS28, NDUFA7, RAB11B, MIR4999, RAB11B-AS1, ZNF414, ZNF121, ZNF562, ENSG00000196605, UBL5, TYK2,
MIR199A1, CARM1, ZNF441, ZNF700, ENSG00000267179, AC020934.2, YJU2B, C19orf53, AC008686.1, ENSG00000266913, AC005785.1, AKAP8, AKAP8L, ENSG00000289333, EPS15L1, USE1, MVB12A, COLGALT1, LSM4, UPF1, GMIP, ZNF430, ZNF254, CEP89, FAAP24

Transcription factor: PPARG (peroxisome proliferator activated receptor gamma)
